# Chloral hydrate

Organism: Homo sapiens
Source: Harmonizome dataset MW Enzyme Metabolite Associations
Set type: metabolite
Association: protein-metabolite associations from low-throughput or high-throughput metabolomics studies
Measurement: association by data aggregation

An organochlorine compound that is the hydrate of trichloroacetaldehyde. (Chemical Entities of Biological Interest Ontology, CHEBI_28142)

Genes (7):
- ADH1A (alcohol dehydrogenase 1A (class I), alpha polypeptide)
- ADH1B (alcohol dehydrogenase 1B (class I), beta polypeptide)
- ADH1C (alcohol dehydrogenase 1C (class I), gamma polypeptide)
- ADH4 (alcohol dehydrogenase 4 (class II), pi polypeptide)
- ADH6 (alcohol dehydrogenase 6 (class V))
- ADH7 (alcohol dehydrogenase 7 (class IV), mu or sigma polypeptide)
- ALDH3A1 (aldehyde dehydrogenase 3 family member A1)

Link: https://www.kegg.jp/entry/C06899
